Transcription factor: SPRR2A (small proline rich protein 2A)
Species: Homo sapiens
Database: TransmiR v3, literature

Repressed microRNAs (2):
- hsa-mir-141: PMID 24123265
- hsa-mir-200c: PMID 24123265
